Neonatal Onset
Homo sapiens, Harmonizome dataset DisGeNET Gene-Phenotype Associations

Onset of signs or symptoms of disease within the first 28 days of life. (Human Phenotype Ontology, HP_0003623)

Link: https://www.disgenet.org/browser/0/1/0/C1855106
Set type: phenotype
Association: gene-phenotype associations curated from genetic association studies
Measurement: genetic association by data aggregation from genome-wide association and other genetic association studies

Genes (27):
- AKR1D1 (aldo-keto reductase family 1 member D1)
- STING1 (stimulator of interferon response cGAMP interactor 1)
- LAMB2 (laminin subunit beta 2)
- KRT14 (keratin 14)
- KCNQ2 (potassium voltage-gated channel subfamily Q member 2)
- CYP7B1 (cytochrome P450 family 7 subfamily B member 1)
- AMACR (alpha-methylacyl-CoA racemase)
- ARHGDIA (Rho GDP dissociation inhibitor alpha)
- ACADS (acyl-CoA dehydrogenase short chain)
- ASL (argininosuccinate lyase)
- MMAB (metabolism of cobalamin associated B)
- NEUROG3 (neurogenin 3)
- STXBP1 (syntaxin binding protein 1)
- HSPD1 (heat shock protein family D (Hsp60) member 1)
- KRT5 (keratin 5)
- GDAP1 (ganglioside induced differentiation associated protein 1)
- SLC1A2 (solute carrier family 1 member 2)
- HSD3B7 (hydroxy-delta-5-steroid dehydrogenase, 3 beta- and steroid delta-isomerase 7)
- RYR1 (ryanodine receptor 1)
- NDUFAF4 (NADH:ubiquinone oxidoreductase complex assembly factor 4)
- AVPR2 (arginine vasopressin receptor 2)
- SCN9A (sodium voltage-gated channel alpha subunit 9)
- ASS1 (argininosuccinate synthase 1)
- CYP11B2 (cytochrome P450 family 11 subfamily B member 2)
- CYP11B1 (cytochrome P450 family 11 subfamily B member 1)
- AQP2 (aquaporin 2)
- PIGP (phosphatidylinositol glycan anchor biosynthesis class P)
